Transcription factor: ZNF782 (zinc finger protein 782)
Species: Homo sapiens
Database: ChEA3 tissue library, ovary
Content: genes co-expressed with the factor in samples of this tissue

Co-expressed genes (300):
RP6-22P16.1, KIF5B, GPR171, RP11-407P15.1, RP11-58A17.2, RP11-446E9.1, ZNF285, AC023283.1, FAM186A, ANKRD62P1, ERMN, CCDC144BP, SHISA9, CYP3A7-CYP3A51P, KDM3A, ATAD5, B3GAT2, THAP12P3, CAMSAP2, SHLD2P3, DMXL2, RP11-47I22.4, PFN1P2, SETP10, RP11-673D15.9,
RP11-495P10.10, RP11-102M11.1, N4BP2, CTAGE16P, LSMEM1, CCDC13, ZNF44, CEP162, NOTCH2NLA, SPP2, HORMAD1, TAS2R19, CASP8AP2, MTND4P13, CCDC30, TDRD6, CPLANE1, ATRX, TBR1, TLK1P1, CEP350, FSD2, PLAA, UBE2Q2P6, RANBP17,
RP11-206F17.2, ZNF507, CEP290, BAZ2B, AC091493.1, KIF27, SEL1L2, ZNF510, RP11-1396O13.2, CTAGE11P, MPHOSPH8, LRRC37B, NADK2, OR56A1, SCAPER, CDCA3, RP11-461G12.2, DCAF13P3, AP002962.1, MTA3, OR7E117P, ZNF37A, AC009963.6, AC138517.6, RP11-22B10.3,
CUL4AP1, IMMP1LP1, AC139103.1, CTD-2083E4.5, RHOXF2B, RP11-257I8.1, FAM133CP, ANKRD12, ANKRD26, RPL31P58, RPS3AP46, RP11-561N12.2, OR7E33P, TERF1P1, RP11-383F6.1, RP11-332O19.2, COX6CP8, SYDE2, RP6-24A23.6, RP11-5A11.2, RAB41, ETAA1, RPL7P14, MTND2P40, POLR3C,
GU182343.1, MTCO3P17, ZNF736P8Y, AC023128.2, GPX1P2, BNIP3P29, MTND1P34, COL28A1, MRPS31P5, RP11-478B9.3, OR4A14P, IKZF3, AC006328.1, AC012005.2, ZFP30, AC092106.1, AL121657.4, THAP12P2, TTC3P1, IL6STP1, RP11-107K17.2, TAS2R30, TAF1L, RPL5P18, RPL21P32,
HIGD1C, ZKSCAN8P1, CTA-415G2.2, IKZF2, RP11-18B3.3, RP3-415N12.1, TET2, CSNK2A3, RP11-42O15.2, ETF1P1, ZC3H13, RP11-310H4.6, ZNF402P, HNRNPA1P73, PPATP1, ENDOU, BTBD10P2, SCG3, RP11-2G17.1, RP11-484D2.3, MLLT10, RP11-317B7.2, CFAP54, RP11-181D18.4, RP13-93L13.1,
NPM1P28, SLC16A6P1, SLC9A9, RP11-204E4.4, RPS3AP33, PHF3, AC005776.1, SETP11, RP11-365D23.4, CEP83, AGGF1P3, CBX3P5, SCYL3, CNTLN, RP11-193I22.2, RP11-481A20.10, DUTP2, SHPRH, RP11-1074O12.1, DENND4A, FARSBP1, PDIA3P1, AKR1C5P, RP3-405J10.5, SPATA31C1,
MLLT3, IL33R, TRPC5, RP11-252O18.3, NF1P12, RP11-616M17.1, TYW3, RP5-1132H15.3, TCEAL6, CELF4, SETP22, RPL12P14, ARL11, RP11-382H24.2, AC124914.3, OTUD3, HNRNPA1P11, EFCAB7, RP11-744D14.1, KRABD2, FILIP1L, IGIP, DORIP1, AC126544.4, IL15,
FZD4, RP11-1217F2.9, AC004019.10, RP11-359H18.2, RPL21P129, IPO8, RMI1, RP11-673D15.8, RAB39A, RP11-474L11.5, RMDN2, SLC9A7, TFAP2D, RP4-714D9.4, XKR9, PARD3, HNRNPDP1, RP4-592A1.2, RP5-928E24.4, PARP15, RRN3P2, ZNF849P, ZNF343, CLCN5, AC124312.1,
GMEB1, SEPTIN7P3, LHFPL5, HNRNPA1P36, C1QL3, TBC1D19, MTCO1P1, RP11-557F20.2, OCLM, ANAPC4, RSU1P3, HNRNPA1P12, NDUFB4P9, TAS2R63P, XRN1, RP11-39C10.1, OMG, SOCS5P5, CNOT6LP1, TUBB8, TTC1, GSX2, ACTRT2, AC006946.12, C1QBPP1,
ZNF92, ETV3L, SEPTIN14P12, USP34, RPL31P7, TSEN15P2, RPS15AP18, AC096949.1, RP11-302F12.2, HERC6, JADE2, PCDHGA12, HNRNPCP8, CLEC19A, RP11-365O16.5, PHF14, SETP3, PUDPP3, RP11-114G11.3, HMGB3P26, NEIL3, HNRNPA1P37, HNRNPA3P3, BCL6B, SLFN12,
RP11-619A10.1, RPS3AP34, KIAA1143, EOGT, RP11-295P9.13, COL6A6, RP11-578F21.1, GS1-383H3.6, RPL5P16, CTAGE6, RP4-673D20.6, BCORP1, CH17-472G23.4, HNRNPKP3, PCDHGA10, RP11-553L6.3, AC007326.9, TNFRSF17, CDK12, SANBR, CHCHD3P2, ARPC3P1, USP46, BCLAF3, HNRNPA1P13
